Gene class: Elevated expression in Retinal horizontal cells (cell type)
Species: Homo sapiens
Database: Human Protein Atlas

Genes (581):
- BHLHE41: (cell type enhanced, 178.3 nCPM)
- RAB6B: (cell type enhanced, 46.1 nCPM)
- ISL1: (cell type enhanced, 60.1 nCPM)
- YPEL2: (cell type enhanced, 516.9 nCPM)
- SLC4A3: (group enriched, 350.6 nCPM)
- TMEM240: (cell type enhanced, 24.0 nCPM)
- KCNJ12: (cell type enhanced, 74.1 nCPM)
- MAP1LC3B2: (cell type enhanced, 60.1 nCPM)
- ELMOD1: (cell type enhanced, 90.2 nCPM)
- DOK5: (cell type enhanced, 110.2 nCPM)
- HIVEP3: (cell type enhanced, 544.9 nCPM)
- GABRD: (cell type enhanced, 12.0 nCPM)
- CRHR2: (cell type enhanced, 26.0 nCPM)
- OR1B1 (olfactory receptor family 1 subfamily B member 1): (cell type enhanced, 2.0 nCPM)
- CLEC4F: (cell type enhanced, 4.0 nCPM)
- RAB3A (RAB3A, member RAS oncogene family): (cell type enhanced, 64.1 nCPM)
- GPR161: (cell type enhanced, 100.2 nCPM)
- GABRB3: (cell type enhanced, 332.6 nCPM)
- SPDYE12: (cell type enhanced, 8.0 nCPM)
- LSAMP: (cell type enhanced, 4373.4 nCPM)
- ONECUT3: (cell type enriched, 342.6 nCPM)
- IFNAR2-IL10RB: (cell type enhanced, 2.0 nCPM)
- HLF: (cell type enhanced, 96.2 nCPM)
- TMEM114: (cell type enhanced, 2.0 nCPM)
- SPDYE3: (cell type enhanced, 44.1 nCPM)
- MAPK8IP1: (cell type enhanced, 52.1 nCPM)
- TRIM49B: (cell type enhanced, 2.0 nCPM)
- NT5C3B: (cell type enhanced, 100.2 nCPM)
- MANEAL: (cell type enhanced, 18.0 nCPM)
- ADGRG4: (group enriched, 68.1 nCPM)
- ENSG00000267360: (cell type enhanced, 18.0 nCPM)
- ANKRD16: (cell type enhanced, 56.1 nCPM)
- MSH4: (cell type enhanced, 48.1 nCPM)
- FBXL16: (cell type enhanced, 24.0 nCPM)
- CACNA1A: (cell type enhanced, 1336.3 nCPM)
- EPHA8: (cell type enhanced, 12.0 nCPM)
- ADAMTS17: (cell type enhanced, 817.4 nCPM)
- ENSG00000268790: (cell type enhanced, 4.0 nCPM)
- PLCXD2: (cell type enhanced, 40.1 nCPM)
- RNF182: (cell type enhanced, 36.1 nCPM)
- FGF23: (cell type enhanced, 2.0 nCPM)
- HMSD: (cell type enhanced, 6.0 nCPM)
- MARK4: (cell type enhanced, 370.6 nCPM)
- XKR7: (cell type enhanced, 10.0 nCPM)
- IQSEC1: (cell type enhanced, 631.1 nCPM)
- ZBTB39: (cell type enhanced, 16.0 nCPM)
- UBE2QL1: (cell type enhanced, 54.1 nCPM)
- LRP3: (cell type enhanced, 20.0 nCPM)
- CUX2: (group enriched, 571.0 nCPM)
- PACS2: (cell type enhanced, 190.3 nCPM)
- C1orf216: (cell type enhanced, 22.0 nCPM)
- SEPTIN4: (cell type enhanced, 1097.9 nCPM)
- FRMPD4: (cell type enhanced, 2997.1 nCPM)
- NRIP3: (cell type enhanced, 190.3 nCPM)
- TMOD1: (cell type enhanced, 252.4 nCPM)
- HHIPL1: (cell type enhanced, 10.0 nCPM)
- ZNF540: (cell type enhanced, 84.1 nCPM)
- ARAP3: (cell type enhanced, 128.2 nCPM)
- REDIC1: (cell type enhanced, 118.2 nCPM)
- GALNT13: (cell type enhanced, 1540.6 nCPM)
- GPR162: (cell type enhanced, 24.0 nCPM)
- TFAP2B: (cell type enhanced, 376.6 nCPM)
- PLXNA2: (cell type enhanced, 569.0 nCPM)
- GRIP1: (cell type enhanced, 1037.7 nCPM)
- STX1B: (cell type enhanced, 34.1 nCPM)
- DENND2A: (cell type enhanced, 575.0 nCPM)
- ENSG00000266953: (cell type enhanced, 4.0 nCPM)
- FAM131C: (cell type enhanced, 18.0 nCPM)
- CHERP: (cell type enhanced, 2.0 nCPM)
- NOMO3: (cell type enhanced, 8.0 nCPM)
- SYN1: (cell type enhanced, 12.0 nCPM)
- CARMIL2 (capping protein regulator and myosin 1 linker 2): (cell type enhanced, 22.0 nCPM)
- ZNF534: (cell type enhanced, 8.0 nCPM)
- KCNJ3: (cell type enhanced, 565.0 nCPM)
- NFASC: (cell type enhanced, 418.7 nCPM)
- SLC2A7: (cell type enhanced, 2.0 nCPM)
- PHF21B: (cell type enhanced, 168.3 nCPM)
- PURG: (cell type enhanced, 52.1 nCPM)
- MAGI1: (cell type enhanced, 2414.1 nCPM)
- ONECUT1: (cell type enhanced, 1041.8 nCPM)
- SGTB: (cell type enhanced, 84.1 nCPM)
- WFIKKN1: (cell type enhanced, 8.0 nCPM)
- GPR3: (cell type enhanced, 2.0 nCPM)
- CEND1: (cell type enhanced, 42.1 nCPM)
- ONECUT2: (cell type enhanced, 581.0 nCPM)
- HMX1 (H6 family homeobox 1): (cell type enhanced, 2.0 nCPM)
- STMN3: (cell type enhanced, 68.1 nCPM)
- B3GAT2: (cell type enhanced, 372.6 nCPM)
- ERFL: (cell type enhanced, 4.0 nCPM)
- HK1: (cell type enhanced, 717.2 nCPM)
- TMIE: (cell type enhanced, 4.0 nCPM)
- CNNM1: (cell type enhanced, 84.1 nCPM)
- MT-ND6: (cell type enhanced, 406.7 nCPM)
- CHRNA4: (cell type enhanced, 110.2 nCPM)
- INMT: (cell type enhanced, 8.0 nCPM)
- SCN2B: (cell type enhanced, 10.0 nCPM)
- FRMD3: (cell type enhanced, 851.4 nCPM)
- HS3ST3A1: (cell type enhanced, 601.0 nCPM)
- DBP: (cell type enhanced, 132.2 nCPM)
- GAS6: (cell type enhanced, 248.4 nCPM)
- RHBDL3: (cell type enhanced, 767.3 nCPM)
- PPP1R37: (cell type enhanced, 4.0 nCPM)
- KRTAP5-11: (cell type enhanced, 2.0 nCPM)
- LHFPL4: (cell type enhanced, 64.1 nCPM)
- FZD1: (cell type enhanced, 96.2 nCPM)
- CDKL5: (cell type enhanced, 220.4 nCPM)
- KCNJ6: (cell type enhanced, 434.7 nCPM)
- GSDMA: (cell type enhanced, 4.0 nCPM)
- SRRM3: (cell type enhanced, 356.6 nCPM)
- PCSK6: (cell type enhanced, 1744.9 nCPM)
- IGLON5: (cell type enhanced, 90.2 nCPM)
- SLC1A6: (cell type enhanced, 24.0 nCPM)
- ST8SIA3: (cell type enhanced, 68.1 nCPM)
- SLC24A2: (cell type enhanced, 811.4 nCPM)
- TMEM151A: (cell type enhanced, 8.0 nCPM)
- GFRA2: (cell type enhanced, 452.8 nCPM)
- NSG2: (cell type enhanced, 86.1 nCPM)
- SLC8A3: (cell type enhanced, 76.1 nCPM)
- MAPK8IP2: (cell type enhanced, 50.1 nCPM)
- KLHL32: (cell type enhanced, 402.7 nCPM)
- SEPTIN3: (cell type enhanced, 18.0 nCPM)
- PHYHIPL: (cell type enhanced, 306.5 nCPM)
- CELSR3: (cell type enhanced, 18.0 nCPM)
- NAV3: (cell type enhanced, 1769.0 nCPM)
- DLK2 (delta like non-canonical Notch ligand 2): (cell type enhanced, 22.0 nCPM)
- EPB41L4B: (cell type enhanced, 166.3 nCPM)
- ZNF511-PRAP1: (cell type enhanced, 28.0 nCPM)
- CRMP1: (cell type enhanced, 268.5 nCPM)
- SKOR1: (cell type enhanced, 2.0 nCPM)
- MSANTD3-TMEFF1: (cell type enhanced, 8.0 nCPM)
- SGCD: (cell type enhanced, 951.6 nCPM)
- IKBKG (inhibitor of nuclear factor kappa B kinase regulatory subunit gamma): (cell type enhanced, 10.0 nCPM)
- GNG7: (cell type enhanced, 368.6 nCPM)
- CLEC18B: (cell type enhanced, 4.0 nCPM)
- NIM1K (NIM1 serine/threonine protein kinase): (cell type enhanced, 66.1 nCPM)
- CNTN3: (cell type enhanced, 246.4 nCPM)
- CDC42EP4: (cell type enhanced, 486.8 nCPM)
- SMIM45: (cell type enhanced, 10.0 nCPM)
- SP7: (cell type enhanced, 2.0 nCPM)
- RSKR: (cell type enhanced, 10.0 nCPM)
- UNC5D (unc-5 netrin receptor D): (cell type enhanced, 759.3 nCPM)
- CLDN20 (claudin 20): (cell type enhanced, 14.0 nCPM)
- SOWAHA (sosondowah ankyrin repeat domain family member A): (cell type enhanced, 90.2 nCPM)
- PCSK2 (proprotein convertase subtilisin/kexin type 2): (cell type enhanced, 320.5 nCPM)
- PAX6: (cell type enhanced, 232.4 nCPM)
- PACS1: (cell type enhanced, 849.4 nCPM)
- CACNG7: (cell type enriched, 440.7 nCPM)
- LRRC4: (cell type enhanced, 32.1 nCPM)
- PHACTR1 (phosphatase and actin regulator 1): (cell type enhanced, 769.3 nCPM)
- MARCOL: (cell type enhanced, 4.0 nCPM)
- OR3A3: (cell type enhanced, 2.0 nCPM)
- IL4 (interleukin 4): (cell type enhanced, 2.0 nCPM)
- PCDH11X (protocadherin 11 X-linked): (cell type enhanced, 376.6 nCPM)
- ARHGAP44: (cell type enhanced, 1129.9 nCPM)
- KCNJ4: (cell type enhanced, 4.0 nCPM)
- PLCH1: (cell type enhanced, 234.4 nCPM)
- CACNG8: (cell type enhanced, 80.1 nCPM)
- MEGF11: (cell type enhanced, 106.2 nCPM)
- NPAS4: (cell type enhanced, 6.0 nCPM)
- CPT1C: (cell type enhanced, 76.1 nCPM)
- CHRNA5 (cholinergic receptor nicotinic alpha 5 subunit): (cell type enhanced, 52.1 nCPM)
- PCSK5: (cell type enhanced, 675.1 nCPM)
- FLCN: (cell type enhanced, 4.0 nCPM)
- ZIM2: (cell type enhanced, 64.1 nCPM)
- LRRC14B: (group enriched, 6.0 nCPM)
- PCBP3 (poly(rC) binding protein 3): (cell type enhanced, 414.7 nCPM)
- TOM1L1: (cell type enhanced, 254.4 nCPM)
- BEND4: (cell type enhanced, 12.0 nCPM)
- TACR2: (cell type enhanced, 10.0 nCPM)
- MAP1A: (cell type enhanced, 124.2 nCPM)
- TCERG1L: (cell type enriched, 665.1 nCPM)
- CNTN4: (cell type enhanced, 2341.9 nCPM)
- OR2L13: (cell type enhanced, 2.0 nCPM)
- NTRK1: (cell type enhanced, 52.1 nCPM)
- CKB: (cell type enhanced, 2350.0 nCPM)
- ADAM11: (cell type enhanced, 58.1 nCPM)
- BSN: (cell type enhanced, 58.1 nCPM)
- BEX1: (cell type enhanced, 240.4 nCPM)
- PER3: (cell type enhanced, 402.7 nCPM)
- TMEM200A: (cell type enhanced, 36.1 nCPM)
- PPFIA3: (cell type enhanced, 72.1 nCPM)
- ENSG00000285382: (cell type enhanced, 40.1 nCPM)
- SYNPR: (cell type enhanced, 831.4 nCPM)
- SEMA6B: (cell type enhanced, 30.1 nCPM)
- MEIS3 (Meis homeobox 3): (cell type enhanced, 40.1 nCPM)
- BTBD17: (cell type enhanced, 8.0 nCPM)
- MINDY4B: (cell type enhanced, 2.0 nCPM)
- DOCK10: (cell type enhanced, 809.4 nCPM)
- CDK14: (cell type enhanced, 1302.2 nCPM)
- ADCY2: (cell type enhanced, 1071.8 nCPM)
- CDH4: (cell type enhanced, 174.3 nCPM)
- INA: (cell type enhanced, 38.1 nCPM)
- SEC61A2: (cell type enhanced, 80.1 nCPM)
- BEGAIN: (cell type enriched, 318.5 nCPM)
- NAA40: (cell type enhanced, 106.2 nCPM)
- LMO1: (cell type enhanced, 64.1 nCPM)
- PTPRR: (cell type enhanced, 272.5 nCPM)
- CASTOR2 (cytosolic arginine sensor for mTORC1 subunit 2): (cell type enhanced, 106.2 nCPM)
- LNP1: (cell type enhanced, 216.4 nCPM)
- TMEM35A: (cell type enhanced, 14.0 nCPM)
- NPIPB9: (cell type enhanced, 2.0 nCPM)
- BCO2: (cell type enhanced, 122.2 nCPM)
- CACNG3: (cell type enriched, 771.3 nCPM)
- SLC24A5: (cell type enhanced, 44.1 nCPM)
- IFNA5: (cell type enhanced, 2.0 nCPM)
- RORB: (cell type enhanced, 1869.2 nCPM)
- TAGLN3: (cell type enhanced, 166.3 nCPM)
- MYT1L: (cell type enhanced, 769.3 nCPM)
- ZNF385D: (cell type enhanced, 917.5 nCPM)
- ABHD14A-ACY1: (cell type enhanced, 8.0 nCPM)
- HRH4: (cell type enhanced, 4.0 nCPM)
- CHRFAM7A: (group enriched, 6.0 nCPM)
- HTRA1: (cell type enhanced, 530.9 nCPM)
- PKD1L1 (polycystin 1 like 1, transient receptor potential channel interacting): (cell type enhanced, 68.1 nCPM)
- NALF1: (cell type enhanced, 1831.1 nCPM)
- MAPK8IP3: (cell type enhanced, 228.4 nCPM)
- MARCHF3: (cell type enhanced, 482.8 nCPM)
- ENSG00000267740: (cell type enhanced, 6.0 nCPM)
- ENSG00000264668: (cell type enhanced, 6.0 nCPM)
- C8orf76: (cell type enhanced, 80.1 nCPM)
- SLC32A1: (group enriched, 32.1 nCPM)
- RELL2: (cell type enhanced, 32.1 nCPM)
- FAIM2: (cell type enhanced, 138.2 nCPM)
- ENSG00000286235: (cell type enhanced, 2.0 nCPM)
- CELF4: (cell type enhanced, 412.7 nCPM)
- ENO2: (cell type enhanced, 198.3 nCPM)
- PACSIN1: (group enriched, 62.1 nCPM)
- PCP4: (cell type enhanced, 1033.7 nCPM)
- KCND3: (cell type enhanced, 144.2 nCPM)
- SEBOX: (cell type enhanced, 2.0 nCPM)
- TMEM65: (cell type enhanced, 342.6 nCPM)
- SLC23A2: (cell type enhanced, 328.6 nCPM)
- MGARP (mitochondria localized glutamic acid rich protein): (cell type enhanced, 100.2 nCPM)
- ENSG00000267001: (cell type enhanced, 4.0 nCPM)
- TNR: (cell type enhanced, 1811.1 nCPM)
- KCNA4: (cell type enhanced, 18.0 nCPM)
- C1QL1 (complement C1q like 1): (cell type enhanced, 434.7 nCPM)
- PROX1: (cell type enhanced, 548.9 nCPM)
- SESTD1: (cell type enhanced, 803.4 nCPM)
- MAB21L1: (cell type enhanced, 36.1 nCPM)
- PDE4B: (cell type enhanced, 1765.0 nCPM)
- SEPTIN8: (cell type enhanced, 152.3 nCPM)
- RD3L: (cell type enhanced, 22.0 nCPM)
- NTN5: (cell type enhanced, 18.0 nCPM)
- NAP1L3: (cell type enhanced, 38.1 nCPM)
- NKAIN2: (cell type enhanced, 1274.1 nCPM)
- TTBK1: (cell type enhanced, 42.1 nCPM)
- KCNK9: (cell type enhanced, 14.0 nCPM)
- FEZ1 (fasciculation and elongation protein zeta 1): (cell type enhanced, 154.3 nCPM)
- VAX2: (cell type enhanced, 24.0 nCPM)
- ZNF835: (cell type enhanced, 6.0 nCPM)
- ENSG00000265118: (cell type enhanced, 2.0 nCPM)
- SLC2A13: (cell type enhanced, 560.9 nCPM)
- TANC1: (cell type enhanced, 855.4 nCPM)
- SH3RF3: (cell type enhanced, 166.3 nCPM)
- PVALB: (cell type enriched, 575.0 nCPM)
- MDGA1: (cell type enhanced, 66.1 nCPM)
- LYG1: (cell type enhanced, 16.0 nCPM)
- TUBB2A: (cell type enhanced, 264.4 nCPM)
- IMPDH1 (inosine monophosphate dehydrogenase 1): (cell type enhanced, 74.1 nCPM)
- GRIK5: (cell type enhanced, 52.1 nCPM)
- WASF3: (cell type enhanced, 236.4 nCPM)
- RBMXL1: (cell type enhanced, 4.0 nCPM)
- KLHL11: (cell type enhanced, 34.1 nCPM)
- SEMA6A: (cell type enhanced, 280.5 nCPM)
- STK35: (cell type enhanced, 370.6 nCPM)
- PLPPR4: (cell type enhanced, 62.1 nCPM)
- SEZ6L2: (cell type enhanced, 128.2 nCPM)
- HS3ST3B1: (cell type enhanced, 78.1 nCPM)
- CALB1: (cell type enhanced, 88.1 nCPM)
- VEGFC (vascular endothelial growth factor C): (cell type enhanced, 82.1 nCPM)
- ZFR2: (cell type enhanced, 108.2 nCPM)
- ZNF536: (cell type enhanced, 354.6 nCPM)
- TMEM132A: (cell type enhanced, 136.2 nCPM)
- DTX1: (cell type enriched, 338.6 nCPM)
- NRXN3 (neurexin 3): (cell type enhanced, 3960.7 nCPM)
- PLCB4 (phospholipase C beta 4): (cell type enhanced, 1170.0 nCPM)
- BEAN1: (cell type enhanced, 38.1 nCPM)
- CAMK2N2: (cell type enhanced, 50.1 nCPM)
- RIPPLY2: (cell type enhanced, 10.0 nCPM)
- MRAP: (cell type enhanced, 34.1 nCPM)
- ACHE: (cell type enhanced, 50.1 nCPM)
- LHFPL6: (cell type enhanced, 947.6 nCPM)
- SHISA8: (group enriched, 272.5 nCPM)
- DIPK1B: (cell type enhanced, 36.1 nCPM)
- SYT11: (cell type enhanced, 86.1 nCPM)
- PKDREJ: (cell type enhanced, 2.0 nCPM)
- CHD5: (cell type enhanced, 122.2 nCPM)
- ITGB1BP2: (cell type enhanced, 2.0 nCPM)
- DPF1: (cell type enhanced, 28.0 nCPM)
- SCG3: (cell type enhanced, 78.1 nCPM)
- PPP1R16B: (cell type enhanced, 296.5 nCPM)
- RYR3: (cell type enhanced, 1107.9 nCPM)
- SMIM10L2B (small integral membrane protein 10 like 2B): (cell type enhanced, 8.0 nCPM)
- FGD1: (cell type enhanced, 30.1 nCPM)
- DIRAS2: (cell type enhanced, 66.1 nCPM)
- SFI1: (cell type enhanced, 250.4 nCPM)
- ANK2: (cell type enhanced, 2652.5 nCPM)
- SIX3 (SIX homeobox 3): (group enriched, 106.2 nCPM)
- ENSG00000285868: (cell type enhanced, 58.1 nCPM)
- CRIPTO: (cell type enhanced, 2.0 nCPM)
- PLA2G2D: (cell type enhanced, 2.0 nCPM)
- FAM78B: (group enriched, 615.0 nCPM)
- MVK: (cell type enhanced, 74.1 nCPM)
- FCHSD1: (cell type enhanced, 54.1 nCPM)
- KCNH7: (cell type enhanced, 969.6 nCPM)
- IGSF9B: (cell type enhanced, 98.2 nCPM)
- MID1: (cell type enhanced, 671.1 nCPM)
- SEMA5A: (cell type enhanced, 1041.8 nCPM)
- NOX3: (cell type enhanced, 2.0 nCPM)
- GRIA4: (cell type enhanced, 3447.8 nCPM)
- CLEC20A: (cell type enhanced, 18.0 nCPM)
- SH3PXD2A: (cell type enhanced, 354.6 nCPM)
- HMCN1 (hemicentin 1): (cell type enhanced, 236.4 nCPM)
- SPTBN4: (cell type enhanced, 316.5 nCPM)
- ZNF70: (cell type enhanced, 16.0 nCPM)
- IQSEC3: (group enriched, 48.1 nCPM)
- ZEB2: (cell type enhanced, 1238.1 nCPM)
- CD5: (cell type enhanced, 16.0 nCPM)
- ANKK1: (cell type enhanced, 34.1 nCPM)
- BEND6: (cell type enhanced, 58.1 nCPM)
- AMER2: (group enriched, 106.2 nCPM)
- MAST1: (cell type enhanced, 84.1 nCPM)
- FAM222A: (cell type enhanced, 140.2 nCPM)
- PTPN4: (cell type enhanced, 659.1 nCPM)
- SYBU: (cell type enhanced, 222.4 nCPM)
- TIAM1: (cell type enhanced, 585.0 nCPM)
- NCS1: (cell type enhanced, 70.1 nCPM)
- GPR26: (cell type enhanced, 4.0 nCPM)
- DNAJC6: (cell type enhanced, 202.3 nCPM)
- COL11A2: (cell type enhanced, 2.0 nCPM)
- L1CAM: (cell type enhanced, 20.0 nCPM)
- LRRN2: (cell type enhanced, 174.3 nCPM)
- WSCD2: (cell type enhanced, 54.1 nCPM)
- INTS8 (integrator complex subunit 8): (cell type enhanced, 164.3 nCPM)
- DGKI: (cell type enhanced, 1067.8 nCPM)
- SCN8A (sodium voltage-gated channel alpha subunit 8): (cell type enhanced, 140.2 nCPM)
- RAPGEF1: (cell type enhanced, 687.2 nCPM)
- CASKIN1: (cell type enhanced, 52.1 nCPM)
- USP26: (cell type enhanced, 2.0 nCPM)
- ABCG4: (cell type enhanced, 8.0 nCPM)
- PTPRG: (cell type enhanced, 1630.7 nCPM)
- NCAM1: (cell type enhanced, 635.1 nCPM)
- TMEFF2: (cell type enhanced, 376.6 nCPM)
- SLC4A8: (cell type enhanced, 222.4 nCPM)
- KLK15: (cell type enhanced, 8.0 nCPM)
- KLHL34: (cell type enhanced, 6.0 nCPM)
- LRRC24: (cell type enhanced, 22.0 nCPM)
- CCDC154: (cell type enhanced, 14.0 nCPM)
- DDC: (cell type enhanced, 14.0 nCPM)
- SH3GL3: (cell type enhanced, 538.9 nCPM)
- CHRNB2: (cell type enhanced, 14.0 nCPM)
- SLC22A17: (cell type enhanced, 114.2 nCPM)
- PRRT4: (group enriched, 10.0 nCPM)
- CLIP3: (cell type enhanced, 36.1 nCPM)
- APLP1: (cell type enhanced, 70.1 nCPM)
- SNCB: (group enriched, 24.0 nCPM)
- VSTM2B: (cell type enhanced, 38.1 nCPM)
- GRIA3: (cell type enhanced, 1051.8 nCPM)
- SSTR5: (group enriched, 48.1 nCPM)
- P2RY14: (cell type enhanced, 106.2 nCPM)
- PM20D1: (cell type enhanced, 20.0 nCPM)
- NR6A1: (cell type enhanced, 669.1 nCPM)
- CCDC92B (coiled-coil domain containing 92B): (cell type enhanced, 24.0 nCPM)
- CCDC152: (cell type enhanced, 38.1 nCPM)
- SHANK2: (cell type enhanced, 1059.8 nCPM)
- GPRIN1: (cell type enhanced, 14.0 nCPM)
- DOCK3: (cell type enhanced, 1139.9 nCPM)
- DAB1: (cell type enhanced, 1240.1 nCPM)
- NRG1: (cell type enhanced, 4491.6 nCPM)
- EIF4E1B: (cell type enhanced, 18.0 nCPM)
- PDE3A: (cell type enhanced, 1166.0 nCPM)
- EPM2A: (cell type enhanced, 238.4 nCPM)
- PTN: (cell type enhanced, 530.9 nCPM)
- UNC5B: (cell type enhanced, 98.2 nCPM)
- DIRAS1: (cell type enhanced, 38.1 nCPM)
- SYT14: (cell type enhanced, 272.5 nCPM)
- KHDRBS2: (cell type enhanced, 452.8 nCPM)
- GLRA2: (cell type enhanced, 66.1 nCPM)
- LRRC39: (cell type enhanced, 138.2 nCPM)
- LASP1NB: (cell type enhanced, 18.0 nCPM)
- DACH1: (cell type enhanced, 753.3 nCPM)
- MPP2: (cell type enhanced, 44.1 nCPM)
- UNC13A: (cell type enhanced, 296.5 nCPM)
- RASGRF1: (cell type enhanced, 48.1 nCPM)
- KIF26A: (cell type enhanced, 14.0 nCPM)
- PKIA: (cell type enhanced, 150.3 nCPM)
- FRRS1L (ferric chelate reductase 1 like): (cell type enhanced, 150.3 nCPM)
- TBC1D16: (cell type enhanced, 336.6 nCPM)
- DNAJC13 (DnaJ heat shock protein family (Hsp40) member C13): (cell type enhanced, 218.4 nCPM)
- PLET1: (cell type enhanced, 32.1 nCPM)
- SALL4: (cell type enhanced, 30.1 nCPM)
- KCNAB3: (cell type enhanced, 52.1 nCPM)
- TMEM145: (cell type enhanced, 52.1 nCPM)
- NRXN2: (cell type enhanced, 118.2 nCPM)
- NYAP1: (cell type enhanced, 14.0 nCPM)
- TMCC2: (cell type enhanced, 66.1 nCPM)
- SCUBE2: (cell type enhanced, 100.2 nCPM)
- NDRG4: (cell type enhanced, 454.8 nCPM)
- DUXB: (cell type enhanced, 4.0 nCPM)
- AMER3: (cell type enhanced, 6.0 nCPM)
- TBCE: (cell type enhanced, 24.0 nCPM)
- SIX6: (cell type enhanced, 24.0 nCPM)
- CPLX2: (cell type enhanced, 76.1 nCPM)
- KLHL1: (cell type enhanced, 56.1 nCPM)
- KIF3A: (cell type enhanced, 220.4 nCPM)
- DISP3: (cell type enhanced, 92.2 nCPM)
- LYG2 (lysozyme g2): (cell type enhanced, 24.0 nCPM)
- ABLIM2: (cell type enhanced, 256.4 nCPM)
- JCAD: (cell type enhanced, 128.2 nCPM)
- STMN4: (cell type enhanced, 66.1 nCPM)
- ZNF699: (cell type enhanced, 40.1 nCPM)
- THSD7B: (group enriched, 1923.2 nCPM)
- KCNG2: (cell type enhanced, 306.5 nCPM)
- ADGRB1: (cell type enhanced, 84.1 nCPM)
- ZNF175: (cell type enhanced, 40.1 nCPM)
- LECT2: (cell type enhanced, 28.0 nCPM)
- TUBB2B: (cell type enhanced, 222.4 nCPM)
- NEBL: (cell type enhanced, 1474.5 nCPM)
- ASMT: (cell type enhanced, 2.0 nCPM)
- INSM2: (cell type enhanced, 2.0 nCPM)
- SV2A: (cell type enhanced, 40.1 nCPM)
- SNX8: (cell type enhanced, 128.2 nCPM)
- ACTL6B: (group enriched, 34.1 nCPM)
- ENSG00000268361: (cell type enhanced, 6.0 nCPM)
- TMEM178B: (cell type enhanced, 601.0 nCPM)
- NTRK2: (cell type enhanced, 751.3 nCPM)
- SLC29A4: (cell type enhanced, 210.4 nCPM)
- KCNIP2: (cell type enhanced, 28.0 nCPM)
- MATCAP1: (cell type enhanced, 80.1 nCPM)
- TCEAL7: (cell type enhanced, 34.1 nCPM)
- SPDYE10: (cell type enhanced, 18.0 nCPM)
- PDE1B: (cell type enhanced, 20.0 nCPM)
- CXXC5: (cell type enhanced, 288.5 nCPM)
- DLGAP3: (cell type enhanced, 28.0 nCPM)
- SLC22A13: (cell type enhanced, 6.0 nCPM)
- ZNF529: (cell type enhanced, 120.2 nCPM)
- GPR153: (cell type enhanced, 58.1 nCPM)
- HECW1: (cell type enhanced, 835.4 nCPM)
- RGS7: (cell type enhanced, 1718.9 nCPM)
- ESR1: (cell type enhanced, 803.4 nCPM)
- RPS6KA2: (cell type enhanced, 705.2 nCPM)
- TULP3 (TUB like protein 3): (cell type enhanced, 180.3 nCPM)
- C3orf80: (cell type enhanced, 6.0 nCPM)
- HACE1: (cell type enhanced, 144.2 nCPM)
- CPHXL: (cell type enhanced, 14.0 nCPM)
- ME3: (cell type enhanced, 208.4 nCPM)
- MAB21L2: (cell type enhanced, 18.0 nCPM)
- EEF1A2: (cell type enhanced, 154.3 nCPM)
- NAT16: (cell type enriched, 238.4 nCPM)
- MBOAT2 (membrane bound glycerophospholipid O-acyltransferase 2): (cell type enhanced, 418.7 nCPM)
- DRD2: (cell type enhanced, 162.3 nCPM)
- RASSF8: (cell type enhanced, 1322.2 nCPM)
- MBD3L3: (cell type enhanced, 2.0 nCPM)
- ARK2C: (cell type enhanced, 122.2 nCPM)
- THSD7A: (cell type enhanced, 500.8 nCPM)
- MGAT3: (cell type enhanced, 52.1 nCPM)
- ASTN1: (cell type enhanced, 204.3 nCPM)
- FGF9: (cell type enhanced, 54.1 nCPM)
- SHANK1: (cell type enhanced, 122.2 nCPM)
- ZNF593OS (ZNF593 opposite strand): (cell type enhanced, 228.4 nCPM)
- NUTM2E: (cell type enhanced, 20.0 nCPM)
- DPYSL4: (cell type enhanced, 26.0 nCPM)
- RPS6KL1: (cell type enhanced, 42.1 nCPM)
- GAL3ST3 (galactose-3-O-sulfotransferase 3): (cell type enhanced, 4.0 nCPM)
- C11orf87: (group enriched, 14.0 nCPM)
- EPHA3: (cell type enhanced, 360.6 nCPM)
- METTL24: (cell type enhanced, 70.1 nCPM)
- SEZ6: (cell type enhanced, 30.1 nCPM)
- EML6: (cell type enhanced, 246.4 nCPM)
- UNC5A (unc-5 netrin receptor A): (cell type enhanced, 12.0 nCPM)
- ENSG00000288637: (cell type enhanced, 4.0 nCPM)
- SLC9A5: (cell type enhanced, 32.1 nCPM)
- FAM135A: (cell type enhanced, 1274.1 nCPM)
- CD80: (cell type enhanced, 6.0 nCPM)
- ZNF385A: (cell type enhanced, 92.2 nCPM)
- EVI5L: (cell type enhanced, 70.1 nCPM)
- FMN2: (cell type enhanced, 1799.0 nCPM)
- LZTS1: (cell type enhanced, 30.1 nCPM)
- PAK5: (cell type enhanced, 607.0 nCPM)
- AGAP1: (cell type enhanced, 1374.3 nCPM)
- TENM2: (cell type enhanced, 2708.6 nCPM)
- NPIPB11: (cell type enhanced, 42.1 nCPM)
- AKR1E2 (aldo-keto reductase family 1 member E2): (cell type enhanced, 54.1 nCPM)
- PARS2: (cell type enhanced, 16.0 nCPM)
- TSPOAP1: (cell type enhanced, 152.3 nCPM)
- ENSG00000268133: (cell type enhanced, 4.0 nCPM)
- CNKSR2: (cell type enhanced, 176.3 nCPM)
- TRIM67: (cell type enhanced, 92.2 nCPM)
- ASB16: (cell type enhanced, 14.0 nCPM)
- PHC2 (polyhomeotic homolog 2): (cell type enhanced, 300.5 nCPM)
- VAT1L: (cell type enhanced, 1662.8 nCPM)
- AUTS2: (cell type enhanced, 3439.8 nCPM)
- RIMKLA: (cell type enhanced, 62.1 nCPM)
- NRSN1: (cell type enhanced, 254.4 nCPM)
- OSBPL5: (cell type enhanced, 160.3 nCPM)
- PEG3: (cell type enhanced, 6.0 nCPM)
- ASPNAT: (cell type enhanced, 50.1 nCPM)
- KCNJ2: (cell type enhanced, 152.3 nCPM)
- SDR9C7: (cell type enhanced, 4.0 nCPM)
- NAT14 (N-acetyltransferase 14 (putative)): (cell type enhanced, 72.1 nCPM)
- AP3B2: (cell type enhanced, 68.1 nCPM)
- RHOBTB1: (cell type enhanced, 883.5 nCPM)
- PDE9A: (cell type enhanced, 202.3 nCPM)
- OCM: (cell type enhanced, 4.0 nCPM)
- MADD: (cell type enhanced, 150.3 nCPM)
- KCNJ9: (cell type enhanced, 8.0 nCPM)
- PRR16: (cell type enhanced, 156.3 nCPM)
- CRACD: (cell type enhanced, 288.5 nCPM)
- RET: (cell type enhanced, 86.1 nCPM)
- SNTG2 (syntrophin gamma 2): (cell type enhanced, 1238.1 nCPM)
- JPH4: (cell type enhanced, 368.6 nCPM)
- SMPD3: (cell type enhanced, 514.9 nCPM)
- PMFBP1: (cell type enhanced, 224.4 nCPM)
- PVALEF: (cell type enhanced, 6.0 nCPM)
- JAKMIP2: (cell type enhanced, 394.7 nCPM)
- A2M: (cell type enhanced, 681.1 nCPM)
- CACNG5: (group enriched, 170.3 nCPM)
- GPR85: (cell type enhanced, 74.1 nCPM)
- ZNF382: (cell type enhanced, 52.1 nCPM)
- PLEKHD1: (cell type enriched, 364.6 nCPM)
- PITPNM2: (cell type enhanced, 198.3 nCPM)
- APC2: (cell type enhanced, 46.1 nCPM)
- MTMR7: (cell type enhanced, 114.2 nCPM)
- ADD2 (adducin 2): (cell type enhanced, 420.7 nCPM)
- C20orf203: (cell type enhanced, 2.0 nCPM)
- FGF14: (cell type enhanced, 855.4 nCPM)
- BRSK1: (cell type enhanced, 30.1 nCPM)
- BRSK2 (BR serine/threonine kinase 2): (cell type enhanced, 42.1 nCPM)
- HCN2: (cell type enhanced, 26.0 nCPM)
- STMN2: (cell type enhanced, 132.2 nCPM)
- PANO1: (cell type enhanced, 8.0 nCPM)
- FSD1: (cell type enhanced, 14.0 nCPM)
- PKD2L1: (cell type enhanced, 86.1 nCPM)
- SDK2: (cell type enhanced, 146.2 nCPM)
- UBE2O: (cell type enhanced, 164.3 nCPM)
- BRINP2: (cell type enhanced, 34.1 nCPM)
- KIF1A: (cell type enhanced, 334.6 nCPM)
- PPM1E: (cell type enhanced, 1254.1 nCPM)
- KCNIP1: (cell type enhanced, 456.8 nCPM)
- TMOD2: (cell type enhanced, 100.2 nCPM)
- SEZ6L: (cell type enhanced, 122.2 nCPM)
- GPR158 (G protein-coupled receptor 158): (cell type enhanced, 1149.9 nCPM)
- SYP: (cell type enhanced, 118.2 nCPM)
- JPH3: (cell type enhanced, 42.1 nCPM)
- KIF3C: (cell type enhanced, 90.2 nCPM)
- SNPH: (cell type enhanced, 20.0 nCPM)
- FGF22: (cell type enhanced, 12.0 nCPM)
- BARHL2: (cell type enhanced, 40.1 nCPM)
- GDAP1L1: (cell type enhanced, 22.0 nCPM)
- P3H3: (cell type enhanced, 96.2 nCPM)
- APBA1: (cell type enhanced, 280.5 nCPM)
- SEPTIN7: (cell type enhanced, 1113.9 nCPM)
- CCDC177: (cell type enhanced, 2.0 nCPM)
- LAMP5: (cell type enhanced, 36.1 nCPM)
- CAPN10: (cell type enhanced, 44.1 nCPM)
- FAM169A: (cell type enhanced, 188.3 nCPM)
- ATCAY: (cell type enhanced, 66.1 nCPM)
- SMIM18: (cell type enhanced, 12.0 nCPM)
- RTN1: (cell type enhanced, 364.6 nCPM)
- PCDH11Y: (cell type enriched, 789.3 nCPM)
- RIMS4: (cell type enhanced, 30.1 nCPM)
- DPY19L3: (cell type enhanced, 296.5 nCPM)
- DRD1: (group enriched, 32.1 nCPM)
- RNF157: (cell type enhanced, 306.5 nCPM)
- FBXL7: (cell type enhanced, 1718.9 nCPM)
- KIF5A: (cell type enhanced, 54.1 nCPM)
- CABP1: (group enriched, 522.9 nCPM)
- CCR9: (cell type enhanced, 4.0 nCPM)
- ESRRB: (group enriched, 452.8 nCPM)
- UNCX: (cell type enhanced, 2.0 nCPM)
- PHEX: (cell type enhanced, 72.1 nCPM)
- TMEM74B: (cell type enhanced, 12.0 nCPM)
- SVOP: (cell type enhanced, 46.1 nCPM)
- CTTNBP2: (cell type enhanced, 230.4 nCPM)
- CACNG2: (cell type enhanced, 212.4 nCPM)
- GPR12: (cell type enhanced, 18.0 nCPM)
- SLC7A14: (cell type enhanced, 76.1 nCPM)
- NACAD: (cell type enhanced, 14.0 nCPM)
- PLA2G4D: (cell type enhanced, 2.0 nCPM)
- ZDHHC14: (cell type enhanced, 390.7 nCPM)
